Gene set: Juvenile temporal arteritis
Species: Homo sapiens
Database: Enrichr library Rare Diseases AutoRIF ARCHS4 Predictions
Set type: genes associated with a disease
Resource: https://amp.pharm.mssm.edu/geneshot/

Genes (200):
ACSL1, ADA2, ADAM8, ADGRE2, ADGRE5, ADORA2A, ALOX5, AMPD3, AOAH, AP5B1, APOBR, APOL3, AQP9, ARAP1, ARHGAP27, ARHGAP30, ARHGAP4, ARHGAP45, ARRB2, BCL3, C1QA, C1QC, C3AR1, C5AR1, CASP5,
CCR1, CCR5, CCRL2, CD14, CD163, CD274, CD4, CD40, CD53, CD68, CEBPB, CLEC4E, CSF1R, CSF2RB, CSK, CTSB, CTSH, CTSS, CTSZ, CXCL16, CYBA, CYBB, CYTH1, CYTH4, DHX58,
EFHD2, EHBP1L1, EHD1, ELF4, ELL, EMILIN2, FCER1G, FCGRT, FERMT3, FGR, FMNL1, GBP2, GMIP, GNAI2, GPR132, GPR84, GPSM3, GRAMD1A, GRN, HCK, HCLS1, HELZ2, HK3, HLA-A, HLA-B,
HLA-E, ICAM1, IFI30, IFNGR2, IL10RA, IL17RA, IL1RN, IL4R, IRF1, IRF5, IRF7, IRF9, ITGAX, LAPTM5, LCP1, LCP2, LGALS9, LILRA3, LILRA6, LILRB1, LILRB2, LILRB3, LILRB4, LITAF, LRRC25,
LSP1, LYN, MAN2B1, MAPKAPK2, MGAT1, MMP19, MOB3C, MPEG1, MSC, MX2, MYD88, MYO1F, MYO1G, MYO9B, NADK, NCF1, NCF1B, NCF1C, NCF2, NCF4, NCKAP1L, NFAM1, NFKB1, NFKB2, NFKBIE,
NINJ1, NLRC5, NOD2, NPL, OGFR, OSCAR, PARP10, PARP12, PFKFB3, PIK3AP1, PIK3R5, PILRA, PIM3, PLAUR, PLCB2, PLEKHO1, PLEKHO2, PPM1M, PPP1R18, PRKCD, PSAP, PTAFR, PTPN6, RAPGEF1, RASSF5,
RELB, RHOG, RIN3, RNF19B, RPS6KA1, SBNO2, SECTM1, SH3BP1, SIGLEC1, SIGLEC9, SIRPA, SLAMF7, SLC15A3, SLC2A6, SLC43A2, SMAP2, SOCS3, SPHK1, SPI1, SQOR, STAT5A, STAT6, STK40, STX11, STXBP2,
TAP1, TBXAS1, TCIRG1, TGFB1, THEMIS2, TICAM1, TLR2, TLR8, TMEM127, TNFAIP2, TNFRSF14, TNFRSF1B, TNIP1, TOM1, TRAF1, TRIM25, TYMP, TYROBP, UNC93B1, VASP, VAV1, VSIR, WAS, WIPF1, ZC3H12A
